# parasegment 15

Organism: Drosophila melanogaster
Source: Alliance of Genome Resources curated wild-type expression

Embryonic metameric unit comprising the posterior compartment of abdominal segment 9 and the anterior compartment of abdominal segment 10.

Genes expressed here (7):
- salm (spalt major): (embryonic stage 11, immunohistochemistry) PMID:7905822
- Abd-B (Abdominal B): (embryonic stage 12, immunohistochemistry) PMID:2575066; (embryonic stage 13, protein expression) PMID:1972049; 19 more
- en (engrailed): (embryonic stage 7, immunohistochemistry) PMID:1976085
- abd-A (abdominal A): (embryonic stage, immunohistochemistry) PMID:1983117
- lncRNA:iab8 (long non-coding RNA:iab8): (embryonic stage 5, in situ reporter) PMID:18172163
- mir-iab-8 (mir-iab-8 stem loop): (embryonic stage 5, RNA in situ) PMID:18172163
- cad (caudal): (embryonic stage 16, in situ reporter) PMID:8824191; (embryonic stage 13, in situ reporter) PMID:8824191; 4 more

Identifier: FBbt:00000153
Parent terms: is a parasegment
